Organism: Rattus norvegicus
Source: Gene Ontology annotations
Aspect: molecular function
Evidence codes: IBA biological aspect of ancestor; IEA electronic annotation; ISO sequence orthology

Genes annotated directly (1):
- Aoah: enables, IEA; IBA; ISO

GO term: acyloxyacyl hydrolase activity
Catalysis of the reaction: 3-(acyloxy)acyl group of bacterial toxin = 3-hydroxyacyl group of bacterial toxin + a fatty acid.
Identifier: GO:0050528
Parent terms: is a carboxylic ester hydrolase activity
